Organism: Homo sapiens
Source: Harmonizome dataset GO Biological Process Annotations 2023
Set type: biological process
Association: gene-biological process associations from curated gene annotations
Measurement: association by literature curation

Genes (55):
HDAC6, STX5, VCP, ASCC2, AURKA, ABCE1, RRP7A, ULK3, RETREG3, UFC1, RETREG1, PLIN3, UFM1, MAP4, PLK3, NEDD9, UFL1, ATG2B, MTIF2, PRKAA2, KAT5, SNX7, UBA5, CDK1, MTIF3,
PLAAT1, MCTS1, ULK2, PLIN2, ASCC3, MRRF, EIF2D, PRKAA1, SNX33, KIF5B, DENR, PELO, DDRGK1, KIF9, VRK1, TEX264, ULK1, TRIP4, GFM2, GBF1, ZFAND1, PLAAT3, PNPLA2, STING1, GOLGA2,
ATG2A, KLC1, HBS1L, DYRK3, RB1CC1

Gene list: organelle disassembly
The disaggregation of an organelle into its constituent components. (Gene Ontology, GO_1903008)
Link: http://amigo.geneontology.org/amigo/term/GO_1903008
